Organism: Gallus gallus
Source: Gene Ontology annotations
Aspect: molecular function
Evidence codes: IEA electronic annotation

Genes annotated directly (3):
- SLC2A9 (solute carrier family 2 member 9): enables, IEA
- SLC23A1 (solute carrier family 23 member 1): enables, IEA
- SLC29A3 (solute carrier family 29 member 3): enables, IEA

GO term: urate transmembrane transporter activity
Enables the transfer of urate from one side of a membrane to the other. Urate is the anion of uric acid, 2,6,8-trioxypurine, the end product of purine metabolism in certain mammals and the main excretory product in uricotelic animals.
Identifier: GO:0015143
Synonyms: uric acid transmembrane transporter activity
Parent terms: is a salt transmembrane transporter activity
